microRNA set: GTF2I
Species: Homo sapiens
Database: miEAA, NPInter mature

microRNAs (11):
- hsa-miR-578
- hsa-miR-525-3p
- hsa-miR-524-3p
- hsa-miR-4257
- hsa-miR-136-3p
- hsa-miR-617
- hsa-miR-499a-3p
- hsa-miR-1229-3p
- hsa-miR-216a-3p
- hsa-miR-23b-3p
- hsa-miR-103a-2-5p
